Foxl2
Mus musculus, miEAA, TransmiR Transcription factors precursor

microRNAs (10):
mmu-mir-101c, mmu-mir-12190, mmu-mir-455, mmu-mir-5135, mmu-mir-6236, mmu-mir-6338, mmu-mir-6364, mmu-mir-6409, mmu-mir-7022, mmu-mir-7212
